GO term: non-membrane spanning protein tyrosine phosphatase activity
Species: Canis lupus familiaris
Database: Gene Ontology annotations
Description: Catalysis of the reaction: non-membrane spanning protein tyrosine phosphate + H2O = non-membrane spanning protein tyrosine + phosphate.
Identifier: GO:0004726
Parent terms: is a protein tyrosine phosphatase activity
Aspect: molecular function
Evidence codes: IBA biological aspect of ancestor; IEA electronic annotation

Genes annotated directly (3):
- LOC100683481 (tyrosine-protein phosphatase non-receptor type 11-like): enables, IBA; IEA
- PTPN1 (protein tyrosine phosphatase non-receptor type 1): enables, IBA; IEA
- PTPN2 (protein tyrosine phosphatase non-receptor type 2): enables, IBA; IEA

Genes annotated directly: enables, IEA (6):
PTPN12, A0A8I3PXN5, PTPN22, ACP1, PTPN6, PTPN11
